Organism: Canis lupus familiaris
Source: Gene Ontology annotations
Aspect: biological process
Evidence codes: IEA electronic annotation

Genes annotated directly (2):
- TCF21 (transcription factor 21): involved in, IEA
- OSR1 (odd-skipped related transcription factor 1): involved in, IEA

GO term: metanephric mesenchymal cell differentiation
The process in which relatively unspecialized cells acquire specialized structural and/or functional features that characterize the mesenchymal cells of the metanephros as it progresses from its formation to the mature state.
Identifier: GO:0072162
Parent terms: is a mesenchymal cell differentiation involved in kidney development; part of metanephric mesenchyme development
